positive regulation of vasoconstriction
Danio rerio, Gene Ontology annotations

Any process that activates or increases the frequency, rate or extent of vasoconstriction.

Identifier: GO:0045907
Synonyms: up regulation of vasoconstriction; up-regulation of vasoconstriction; upregulation of vasoconstriction
Parent terms: is a regulation of vasoconstriction; is a positive regulation of multicellular organismal process
Regulates: positively regulates vasoconstriction
Aspect: biological process
Evidence codes: IBA biological aspect of ancestor

Genes annotated directly: involved in, IBA (6):
avpr2b.1, oxtra, avpr2aa, oxtrb, avpr2ab, adra1d
